Drugs and their targets in the Therapeutic Target Database (DSigDB)
Organism: Homo sapiens
Each line gives the genes, then the name.

inhibitor of CA2 -> 4-hydroxy-1,1-dioxo-2-(thiophen-2-ylmethyl)-3,4-dihydrothieno[3,2-e]thiazine-6-sulfonamide
inhibitor of CA2; drug s of CA2 -> ethinamate
inhibitor of CA2 -> Dansylamide
inhibitor of CA2 -> AL4623
inhibitor of CA2 -> (4-carboxyphenyl)mercury
inhibitor of CA2 -> Neoprontosil
inhibitor of CA2; drug s of CA2 -> chlorothiazide
inhibitor of CA2 -> quinoline-8-sulfonamide
inhibitor of CA2 -> AL7089A
inhibitor of CA2 -> 4-hydroxy-2-(4-methoxyphenyl)-1,1-dioxo-3,4-dihydrothieno[3,2-e]thiazine-6-sulfonamide
inhibitor of CA2 -> guaiacol
inhibitor of CA2 -> 1H-1,2,4-Triazole
inhibitor of CA2; drug s of CA2 -> cyclothiazide
inhibitor of CA2; drug s of CA2 -> benzthiazide
inhibitor of CA2 -> AL6528
inhibitor of CA2 -> AL5927
inhibitor of CA2 -> 2,6-DI-TERT-BUTYLPHENOL
inhibitor of CA2 -> SULTHIAME
inhibitor of CA4 -> NSC698990
inhibitor of CA4 -> CHEMBL449527
inhibitor of CA4 -> Sodium sulfamate
inhibitor of CA4 -> TRISODIUM PHOSPHATE
inhibitor of CA4 -> 1-(3,4-Dichlorophenyl)-3-hydroxyurea
inhibitor of CA4 -> CHEMBL500977
inhibitor of CA4 -> Disodium hydrogen phosphate
inhibitor of CA4 -> CARBAMYL PHOSPHATE
inhibitor of CA4 -> CHEMBL475776
inhibitor of CA4 -> SODIUM PYRUVATE
inhibitor of CA4 -> CHEMBL451538
inhibitor of CA4 -> CHEMBL432626
inhibitor of CA4 -> CHEMBL459356
inhibitor of CA4 -> CHEMBL107722
inhibitor of CA4 -> sodium phenylarsonate
inhibitor of CA4 -> CHEMBL475775
inhibitor of CA4 -> Sodium citrate
inhibitor of CA4 -> Phenylarsonic acid
inhibitor of CA4, CA1, CA2 -> SODIUM DIETHYLDITHIOCARBAMATE
inhibitor of CA4, CA1, CA2 -> Sodium trithiocarbonate
inhibitor of CA4, CA12, CA14 -> 7-(benzyloxy)-2H-chromen-2-one
inhibitor of CA4, CA12, CA14 -> BRN 0172386
